GO term: CHOP-ATF3 complex
Species: Rattus norvegicus
Database: Gene Ontology annotations
Description: A heterodimeric protein complex that is composed of CHOP (C/EBP homology protein, GADD153) and ATF3 (activating transcription factor 3) subunits.
Identifier: GO:1990622
Synonyms: ATF3-CHOP complex; CHOP-ATF3 heterodimer; CHOP-ATF3 heterodimeric complex; GADD153-ATF3 complex
Parent terms: is a transcription regulator complex; is a nuclear protein-containing complex
Aspect: cellular component
Evidence codes: IBA biological aspect of ancestor; IEA electronic annotation; ISO sequence orthology

Genes annotated directly (2):
- Atf3 (activating transcription factor 3): part of, IEA; ISO
- Ddit3 (DNA-damage inducible transcript 3): part of, IBA; ISO
